Organism: Rattus norvegicus
Source: Rat Genome Database disease ontology annotations
Evidence codes: ISO sequence orthology

Genes annotated directly (26):
- Dync1h1 (dynein cytoplasmic 1 heavy chain 1): ISO from ClinVar PMID:25741868
- Cntnap1 (contactin associated protein 1): ISO from ClinVar PMID:25741868
- Fbln1 (fibulin 1): ISO from ClinVar PMID:25741868
- Tmpo (thymopoietin): ISO from ClinVar PMID:25741868
- Acta1 (actin, alpha 1, skeletal muscle): ISO from ClinVar PMID:19562689
- Vps13d (vacuolar protein sorting 13 homolog D): ISO from ClinVar PMID:25741868
- Ryr1 (ryanodine receptor 1): ISO from ClinVar PMID:22473935
- Musk (muscle associated receptor tyrosine kinase): ISO from CTD; ISO from OMIM; ISO from ClinVar PMID:15184594
- Adss1 (adenylosuccinate synthase 1): ISO from ClinVar PMID:25741868
- Aspm (assembly factor for spindle microtubules): ISO from ClinVar PMID:25741868
- Rapsn (receptor-associated protein of the synapse): ISO from ClinVar PMID:11791205
- Aldh5a1 (aldehyde dehydrogenase 5 family, member A1): ISO from ClinVar PMID:25741868
- Ears2 (glutamyl-tRNA synthetase 2, mitochondrial): ISO from ClinVar PMID:25741868
- Asah1 (N-acylsphingosine amidohydrolase 1): ISO from ClinVar PMID:25741868
- Chrnd (cholinergic receptor nicotinic delta subunit): ISO from ClinVar PMID:25741868
- Gfra4 (GDNF family receptor alpha 4): ISO from ClinVar PMID:25741868
- Piezo2 (piezo-type mechanosensitive ion channel component 2): ISO from ClinVar PMID:20813920
- Nalcn (sodium leak channel, non-selective): ISO from ClinVar PMID:25741868
- Bltp1 (bridge-like lipid transfer protein family member 1): ISO from ClinVar PMID:25741868
- Spag16 (sperm associated antigen 16): ISO from ClinVar PMID:25741868
- Ror2 (receptor tyrosine kinase-like orphan receptor 2): ISO from ClinVar PMID:25741868
- Scn8a (sodium voltage-gated channel alpha subunit 8): ISO from ClinVar PMID:25741868
- Dok7 (docking protein 7): ISO from ClinVar PMID:10222457; ISO from ClinVar PMID:16794080
- Unc50 (unc-50 inner nuclear membrane RNA binding protein): ISO from ClinVar PMID:25741868
- Ecel1 (endothelin converting enzyme-like 1): ISO from ClinVar PMID:25741868
- Gldn (gliomedin): ISO from ClinVar PMID:25741868

Disease: fetal akinesia deformation sequence syndrome 1
A fetal akinesia deformation sequence that has material basis in homozygous or compound heterozygous mutation in the MUSK gene on chromosome 9q31.3.
Identifier: DOID:0111377
Synonyms: arthrogryposis multiplex congenita, pulmonary hypoplasia; Arthrogryposis multiplex congenita, pulmonary hypoplasia, cryptorchidism, and unusual ophthalmological findings; Arthrogryposis multiplex congenita with pulmonary hypoplasia; FADS1; Fetal Akinesia Deformation Sequence 1; Fetal akinesia sequence
Parent terms: is a autosomal recessive disease; is a fetal akinesia deformation sequence syndrome
